Organism: Homo sapiens
Source: Harmonizome dataset GO Biological Process Annotations 2023
Set type: biological process
Association: gene-biological process associations from curated gene annotations
Measurement: association by literature curation

Genes (16):
- CPEB3 (cytoplasmic polyadenylation element binding protein 3)
- DHX36 (DEAH-box helicase 36)
- DND1 (DND microRNA-mediated repression inhibitor 1)
- KHSRP (KH-type splicing regulatory protein)
- MOV10 (Mov10 RNA helicase)
- PLEKHN1 (pleckstrin homology domain containing N1)
- RBM24 (RNA binding motif protein 24)
- RC3H1 (ring finger and CCCH-type domains 1)
- TARDBP (TAR DNA binding protein)
- TRIM71 (tripartite motif containing 71)
- UPF1 (UPF1 RNA helicase and ATPase)
- ZC3H12A (zinc finger CCCH-type containing 12A)
- ZC3H12D (zinc finger CCCH-type containing 12D)
- ZFP36 (ZFP36 zinc finger CCCH-type)
- ZFP36L1 (ZFP36 like 1 zinc finger CCCH-type)
- ZFP36L2 (ZFP36 like 2 zinc finger CCCH-type)

Set: 3'-UTR-mediated mRNA destabilization
An mRNA destabilization process in which one or more RNA-binding proteins associate with the 3'-untranslated region (UTR) of an mRNA. (Gene Ontology, GO_0061158)
Link: http://amigo.geneontology.org/amigo/term/GO_0061158
